# CTCF CEREBELLUM MM9

Organism: Mus musculus (genes given as human orthologs)
Source: ChEA3, ENCODE ChIP-seq library
Content: genes bound by the factor in one ENCODE ChIP-seq experiment

Putative targets (1683):
AMIGO3, PRKAG3, PLEKHG5, NR1H3, NOP10, TRRAP, NUDT8, TRIO, SLC39A13, SCO2, TANGO6, RWDD2B, RGCC, DNMBP, ZFP41, GATB, SH3GLB1, DUSP13B, SUMO3, BCL7C, SPSB2, TRIM69, CXXC1, UQCRC2, CBR3,
LAMTOR2, THUMPD2, API5, HCRTR1, JAGN1, NEURL2, DDX24, PTPRM, TCAM1P, PPP1R9B, SLC25A28, YIPF6, TMEM158, BAK1, METTL24, RPL37, RCOR2, PTPRE, TPR, CDK5R1, PGA5, TM2D2, ERICH2, CMTM3, INPP5E,
CARMIL1, SLC52A3, SLC12A9, TCF7L1, SCN8A, SLCO2B1, FCHO2, USP22, GRM1, ELAVL4, EXOSC6, DDX46, GALNT4, MRPL38, IL20RA, DEF8, MRPL39, ZBED3, SLC35B1, SBK2, AMPH, EZH1, PEX10, RNF141, TAS1R1,
PCDHGA2, CDK6, SLC27A4, BRK1, GTF2H2, SSR4, IDH1, FANCA, SMIM8, ACKR3, GRK5, MTFP1, RBM45, PCDHGA7, INTS1, PMPCB, SLC25A22, AQR, LRRC7, SNX33, PDXDC1, ABHD14B, IFIT2, GGT7, RAPGEF3,
ABCA2, GPANK1, NUDT5, ITPA, FPGS, ALDOA, CREG2, POU2F2, MYO1H, CARS2, ECHDC1, ADRA2A, H2AC21, MBD1, PSMD1, CALCA, FMNL3, PEX1, RASGRP1, ELF3, CCIN, AGO2, NPR1, CLN5, NEU1,
ANKRD2, VEZT, CBX2, PLCB3, ECT2L, ERFE, ABCC5, LYZL6, CUEDC2, MLST8, SLCO3A1, MPPED2, FLRT3, TPH2, PCDHAC1, TEX22, BTBD6, RPS3A, FAM3C, PLCL2, TAP2, SECISBP2, ERAP1, UQCC2, SYT8,
ARMC5, ATAD2B, PPP5C, SNORA17A, CSNK2A2, RPL36A, TTYH1, MORF4L2, RNF43, PGGHG, P3H4, PGAP2, PCDHGB1, CHD1L, MED11, RWDD3, CELF5, NXPH3, PLIN3, DGKZ, HSPB9, CDK9, C1QL4, JRK, AUP1,
CAPN2, RRAGA, DNAJC22, TMEM134, CDK18, MSL3B, MERTK, IFT38, KPTN, LRRC71, CIZ1, WDR70, PPFIA3, MUS81, LRP8, PAQR8, MEGF10, SYN3, PXN, KCNJ6, PRCP, CNTFR, AIRE, RAE1, FUZ,
ARHGAP26, BSG, CPE, GIMAP5, WNT1, PDGFRL, PTPRD, ALKBH2, TTLL4, RRP1, NES, GOT2, SLCO5A1, PPIF, PALM, UTP6, ANKRD52, GNL3L, PTMS, KCTD11, GNPTAB, KCNMB4, ITGB1, DENR, CUL5,
NPDC1, TNS1, ATCAY, KIF17, IDH3G, PDS5A, ARHGAP9, HTR1A, NEK3, DEPTOR, PNMA1, MYO5B, TMEM191C, ZZZ3, TTPAL, SCAF8, CNNM2, AP1G2, PCDHGA3, UPK2, PPOX, PIH1D1, IL27RA, FADD, LRRC75A,
CADM1, FEM1A, ANKRD39, POLR2C, UNC45A, PITPNM1, NUF2, YARS2, EPS8, LYRM9, CHMP1A, WBP2, RHOQ, CSGALNACT1, SNCB, ARHGAP42, ZFP90, VEGFA, NME1, SPG7, SNX11, WDR18, MIR187, USB1, H2AC25,
GAREM2, CCBE1, MAD2L2, GFM1, GGCT, SLC25A1, MAN2A2, LRRC15, AURKAIP1, ALOX12, RUFY4, PIP5KL1, NKIRAS2, RRAGB, RPS14, CCNY, MED20, SMYD3, KMT2B, COL23A1, PDE5A, IL3RA, PCDHGA10, DUSP8, ATP6V1D,
RBPJL, SPART, SLC33A2, BCL6B, AP3S1, DCTPP1, RCC2, PSTK, ITGA3, DTD1, RASL11A, RAD51D, HECTD3, SUOX, CALB2, RCAN2, SPR, BECN1, PML, KHK, FAM228B, FBXO43, FKBP2, SLC35E4, UBE2Q1,
TRIM2, SCAF11, RAB4B, SLC25A5, NT5C1A, CNEP1R1, NIPAL3, MAFA, TNFRSF21, MTMR6, FGFR2, SLC25A37, DLGAP4, ADRM1, ALDH16A1, LPCAT3, PPEF2, MAPK14, MND1, TXNDC9, SETD2, SNAPC5, TMCC2, SESN3, PIEZO1,
NOL9, TMEM44, TLE2, ANP32B, CST6, MYO1D, UTP25, MGLL, GLRA1, HAPLN2, LRRTM3, REV3L, PCDHGB7, SLC4A8, ATP5MC2, RBM4B, CNIH1, ZPBP, ATG16L1, LRRC24, DPH7, MEIS3, YTHDF2, PRXL2C, NRN1L,
TRAF5, EPHB3, MIR148B, ANKRD6, ABLIM3, BMS1, KIF26A, BICDL2, COPG1, LRIG2, TMPO, TCTN3, CDS2, NPFF, MRPS33, SNHG7, NEMP2, SCAI, TCERG1L, SLC26A6, ELF4, SLC36A1, TMEM14A, IKBKG, CERCAM,
FAF2, DNPEP, ZCWPW1, CCNA2, MED18, PAFAH1B3, GLIPR2, SNORD99, SYNM, DPYSL3, ATP7A, SYNGR1, TEKT5, KCNA7, TMEM242, GUCY1A2, MIR449C, CCDC88C, ANXA7, ALKBH4, MCM5, YTHDC2, PLA2R1, TMEM82, NCALD,
LIX1, CORO2A, MAP7, MED13, FOXRED2, MAST1, SNED1, OSBPL3, OLFML2A, DYRK3, TRIB3, CTBP1, HCN3, BRWD3, PCDHGC3, FLNB, VPS4A, METTL27, TPD52L2, STK4, TMEM11, DDAH2, N4BP2, NARF, RTBDN,
SLC30A5, CIAO3, KLC2, GPR108, SIK2, CHADL, EHD1, TOMM5, DYNC1LI2, BCL7A, SLC5A6, NCKAP1, MAP4K5, RPL26, RTN2, TSPOAP1, HDDC3, NFKBIL1, TGFB3, KLHDC9, GNAS, HOMER3, PHKG1, ST6GAL1, ARL2,
PDS5B, NDUFA6, DNMT3A, HIF1AN, SGCE, RHOT1, SOX15, DNAJB9, GPR21, USH1G, P3H3, ASIC5, CGNL1, MRPL23, GOSR1, FAM135B, PLXNA2, STAG2, SEMA4C, GAB1, CSMD3, RRBP1, ERC2, WDFY2, AAAS,
CNNM3, TTLL6, FHIP2A, CLDN1, AP5B1, TESK1, HSD3B7, ATF3, PABPC4, TBC1D25, NDUFAB1, CCDC71L, ITGA10, CDH22, FLII, MIR1199, VSTM2L, POU2F1, USF2, CAPN1, TMOD4, RGS9, RFC3, MTUS2, UBL4A,
SPAG6, RANBP17, POP5, HM13, HNRNPDL, ZSWIM7, GOT1L1, MDP1, BPTF, BEND3, ATG12, MTF1, HEXIM1, PTPRR, TIMELESS, METTL25, PLXNA1, ESS2, GDPD2, SLC6A8, SF3A3, NDUFB7, HNRNPH1, REV1, DALRD3,
TIMM22, SLC12A5, CXCL1, MGST3, CCDC121, CUTC, SENP3, MAPK9, SCG2, KDM3A, ASF1B, EHD2, UBE2E3, CEP120, AVL9, BSCL2, DDX18, RARS1, DIPK1A, DAGLA, TOMM22, SLC1A4, PHLPP1, NR2C1, ALPL,
RPS19, ESR2, KDM1A, PRPF18, INO80D, FOXS1, NSMCE4A, MEA1, RHOV, MARVELD3, ATP6V0D1, SV2B, METTL21A, B9D1, NOL11, PTPRU, METTL25B, CRBN, DGCR6, SCRN2, REPS1, DDX41, ACOT11, ABHD14A, NT5M,
XTBD1, RPGR, ITIH1, NPHP3, B4GALNT1, SPAG7, DAPK1, CCNC, FAM133B, ESCO1, RRP9, SLC35B2, MIDN, DCC, FAM227A, PPM1J, CRLS1, MSANTD1, FBXO47, DRC2, PIGC, CACYBP, TRAF6, CABYR, RTCA,
CCT5, CDKN2B, KIDINS220, POC1B, SYCP2, MIR759, ARRB2, UBE2L6, SYBU, NBN, VKORC1, NHLRC1, ATXN1L, H3-3B, TRAM1, RPP14, MRAP2, GRK4, ASCL4, RPL36, GATAD1, SEZ6L, UBQLN4, IFT46, COIL,
PEX5, SH3PXD2A, NOL4, ALOXE3, PTPN9, NR6A1, HAUS7, ARPC3, PCDH15, RNF170, RPS17, DUOXA1, ATP2B2, LRRC66, B3GNT9, ADAMTS17, PDE1C, BTBD16, SHROOM1, CCDC38, MTHFD1L, GEMIN4, PSMA1, RPL5, RSPH6A,
ZC3H12B, GNG8, SCAP, KLHDC3, NUDT1, TINF2, CELF1, MRPL34, RO60, XKR6, NCEH1, RBM48, ABCB8, FDXACB1, INPP1, NEK5, SLC25A45, KCTD18, NPPC, NDUFV1, NUP210, SNX16, SNAI1, SLITRK5, ATXN2L,
RDH14, TTC19, GTPBP4, MRPL17, RASGEF1C, CD55, SETMAR, RNASEL, DUSP12, CCDC6, SIK1, STOX1, TGFB1I1, DCAF12L1, MCIDAS, BHLHE40, RPS6KA1, SETD7, HOXC5, TFDP2, CYB5R3, BRD7, SNHG11, LIMK2, CCDC122,
EDAR, THEM6, RSF1, YDJC, CNMD, SAAL1, CDC123, CSNK2B, MAT2A, GCLC, OTUD3, TMEM51, GHR, TRAPPC5, BOD1L1, GLI1, DDO, RPL11, PCID2, CCDC90B, TMEM208, BOLA2, SLITRK4, CCDC124, SLC16A9,
ADAP1, EPDR1, MIPEP, FGD6, SORCS2, CMYA5, POLR3A, ABCD4, AMOTL2, CROCC, ATP6V1G2, EEIG2, SPC24, F3, TRAPPC6B, DCTN1, WIPF2, TYW3, FLVCR2, EIF2S1, HMGN5, FBXL6, PLEKHG4, SIRT7, HS3ST2,
NCKIPSD, TOX4, PARP3, MAP3K15, AP5S1, SRP9, UGGT2, ASL, CCDC28A, FBXL22, RNF214, MRPS12, STK40, ASCL5, RELT, PCDHA10, MSRB2, FGF7, SLC13A5, HNRNPH3, RAMP1, ITGA4, HMGCS2, SPHKAP, CFAP43,
DYNLT5, SLC22A23, PNISR, HS3ST5, NGDN, RERG, P4HA1, SPNS1, PLA2G2D, ADSL, RNF144A, ALDH1A2, ZBTB34, COG2, RUFY2, ETS2, KCNK13, RXFP3, DECR2, R3HCC1, MAP2K1, MORN3, OVCA2, IRAK3, ALCAM,
GALR1, METTL2A, UCKL1, THBS3, HOXA10, SMARCD1, GMFG, ANKRD46, PCBP2, DBNL, TBC1D4, TTC21B, SGCZ, VPS18, PRR13, KATNBL1, USP2, RHOG, SCARA5, MARS1, ANKLE1, EXOC8, PDRG1, EXTL3, TENT5B,
PXYLP1, SNORD110, TSC22D2, BPI, HCN1, MIR484, ELOVL1, POLD1, COX15, NRG2, KCTD12, TMEM151B, CYB561D1, AMZ2, PCDHA12, RORA, ATL1, PSMC4, FAM151B, ADPRHL1, SAP25, ATMIN, GDF5, C1S, NOC3L,
MIR762, TGM2, POLR1F, SLC25A38, SAMD4B, PPFIA4, ABT1, OCSTAMP, TRPC4, SULF2, TSC22D3, POLR2H, AP1M1, ANK2, SEMA3D, CTXN1, AIP, NCOA7, MRGPRE, GOLGA5, RFFL, OCEL1, FBXO33, ZBTB39, RPL18A,
G0S2, P2RY6, EIF5B, PLPP5, CPNE4, LANCL3, DAPK2, NIFK, EPHA1, GPR160, EIF5A, ALS2, MC5R, RBM15B, DNM1, HMG20B, RYR2, ROR1, MCPH1, AADAT, PTCHD4, FBXO6, GFI1B, RPLP0, SLC47A2,
C1RL, LAMC1, CALY, TPD52L1, NLE1, GAA, PPP1CA, DNAJC12, ALKBH7, NDUFV2, SGSM2, MYL6, CD164, PLPP6, DLL3, FCHSD2, LRRC59, TCAF2, ING5, CHRNA7, BBS10, TMEM63C, CDIPT, ADRA2C, PRSS23,
LMO1, SEMA5B, ATP5F1D, CTC1, NOMO1, STK32B, NOB1, AMH, SYS1, RAB32, CCDC59, GOLGB1, HRK, SARS2, COQ2, MEAF6, OMA1, INPP5K, CUL4A, DOP1B, FRS3, SLC25A23, KCNH4, SUDS3, RAB3IP,
N4BP2L2, ASB4, EPHB1, PIK3C2B, PPP1R14A, RPL10A, SWAP70, TSPAN1, SNX18, MAPK1IP1L, CTDSP1, RAI1, RND3, PPARG, MATN2, TSFM, EXD1, ADCY7, TMED4, RHOU, SFXN3, PLK2, CLCN3, MMGT1, PEX7,
NECTIN2, RPL13A, TRPM5, TCTN1, ITGA9, GABPB2, CCDC85A, PSMC3IP, POLR3E, CLSTN2, TAMM41, INTS14, SEZ6, ANKRD13D, HS3ST1, PRLHR, AMER3, NT5C, FAM156A, MXD3, PAXBP1, CYP1B1, PPFIBP2, CPED1, NKPD1,
NHEJ1, PEAR1, RRM2, DNM3, RNF14, ELOB, PPP2R2D, THNSL2, LIG4, FOXJ1, CCDC83, ABCD1, LRP10, KLHL24, ZDHHC6, PALS2, ACOT2, PPARD, QSER1, CUEDC1, GRK2, TNFAIP3, TPPP3, SDK1, SERINC3,
PHRF1, MEGF8, USP51, MIF4GD, TRPC4AP, LRRC36, DENND10, MIR2861, XYLB, SCNN1G, GNG2, MTHFD2, ARL8B, AAMDC, SNAPIN, MYRF, HASPIN, SELENOM, CWF19L2, LACC1, NCK1, GPR3, TRMU, CACNA1I, PAFAH2,
NDUFAF6, TFEB, CBL, GYS1, ITGA8, TMEM92, IDUA, SYT7, RAMAC, EP400, HOOK2, PRSS41, CEBPB, NDUFB10, RTN4, LGR6, CDK5RAP3, PIGZ, ERLIN2, C1GALT1, MCM3AP, LRCOL1, SMC3, ACSS2, TPCN2,
TGFA, YAE1, HAUS4, NRG3, TBATA, POLM, SOCS1, SMIM12, MYCN, SLC35F1, FANCL, CERK, MFSD8, PINK1, CRYZ, RAC3, EHD3, H4C3, ADAM17, CARM1, KCTD19, CHEK2, YKT6, STIM1, ARHGEF17,
POMT1, FOXD2, SDF4, HDAC10, RNF139, OSBP2, COMMD1, LTBP1, GJC2, PEG10, ABCA3, WDR41, FAM171A2, SPOCK1, REXO1, DOP1A, ELFN1, SLC9A1, RND2, GAS2L1, WNT11, CDC42BPG, COL6A2, KIFAP3, KIF1B,
PACRG, CPSF1, MRPS14, TLL1, SCGB1C1, IPO9, MIR145, ZYX, ANTXR1, S100A6, HEBP2, PTPRVP, PPP2CB, IL6, TRAPPC3, CD276, CIDEB, YWHAG, TAFA2, GNMT, CTCF, SCARNA2, MRPL33, LETMD1, SCT,
GGA1, DUSP1, CXCL2, TNR, ALDH7A1, SLC16A11, APBB2, MFSD6L, EVA1C, MOB3B, UTP3, TSTD3P, PPP1R13L, TAB1, PHACTR3, RAB29, GRN, MATR3, FAM3A, RPP25L, IL12B, AHCYL1, EXOG, RABGGTA, SEC24B,
FAM220A, PRKCG, TPGS1, SLC2A4, H4C11, PCDHB17P, B4GALT6, SNRPE, UCHL5, PCDHGA11, FGF13, GPR156, CDC73, PREP, IRAK1, DHRS4, PPP4R3B, SDAD1, PPA2, RMND5B, MPP3, UBE3D, CABIN1, GINS4, THBS1,
ACTR1B, ZC3H14, ATPSCKMT, VTI1A, SIK3, GORASP2, KRTCAP2, PLD2, CENATAC, CCDC142, PKNOX2, RIPOR3, NAA20, GALNT13, DUSP23, CAMK1D, SPICE1, UCK1, DRC4, PDE4A, STEAP1, SEMA3G, TCERG1, GLIPR1L1, ICAM4,
DPY19L1, RAB13, PRDX1, GAREM1, NR1I2, MRPS16, NAPRT, NECAP1, SMPDL3B, TGFB1, IQGAP2, TRIM46, STIMATE, UPK3A, H3C6, PRIMA1, HS1BP3, AMDHD1, PRELID1, TJP2, TTC34, SLC30A1, BDH2, TAF1C, RHBDF2,
TIPARP, GRIN2B, SPATA20, VPS37D, APBA2, PCNX1, HOGA1, EIF3F, TTC12, DIRAS2, OCRL, AP4E1, BCL2L11, CEP85, FBXO42, B3GLCT, SH3GLB2, ERMP1, FARP1, FBXO7, WSCD1, RNF8, GLI2, NECAP2, NOL7,
TMEM201, C2CD4B, CHD9, FBXO9, SCARB2, CEP164, AARS2, TMEM232, ZCCHC4, CENPS, CSK, CDK17, PSMC6, TLE3, ZMYM2, ADRA1B, OAT, KCNK15, RTL9, YBEY, ENC1, FAM131B, TPT1, DRC8, SMIM1,
RFLNB, PTPN2, LRRC49, PFN4, HTRA2, SOCS3, LYZL4, ATRAID, SLC37A1, OXCT1, COL27A1, FXR2, DDX20, NECAB2, SCN3A, PARL, KCNJ11, SHCBP1, FNTB, SNORA16A, RIPOR1, CRYBA2, CDC26, NUS1, UPF3A,
MGAT5B, POLR2J, ABTB1, RASD1, CREB3L1, SERTAD1, SLX1B, TESMIN, NDUFAF3, CLU, TMEM141, LPCAT4, SLC9A4, SGSM1, CADPS2, TIMP2, MIS18BP1, EXT2, FBL, BBC3, MMP17, ADORA2A, CHP1, TTC9B, SGPL1,
CCDC126, MICAL3, UBE2O, RPS20, GSTM1, ARFGAP1, LMTK2, PSMD6, NUDT17, MIEN1, DBT, ADRA2B, RFC2, CASKIN2, GET1, CLPB, DDX47, KLHL11, MINPP1, CTNNA2, UBE2QL1, DHX57, PRODH2, CFAP100, PPDPF,
TTLL1, NDUFC1, PLEKHG2, PCNX2, RTN4R, LSM4, MRPS2, ADAM32, ZC3H7A, WRAP53, SUFU, RASAL1, ACCS, C12orf57, TAFA5, KIF23, ADCY5, PLPP2, GJD3, STOML1, DHFR, ATXN7L1, NIT2, PCNT, FAM222A,
ZNF638, IRF9, MELTF, PPP2R2A, MARF1, MICAL2, EIF3G, TMEM229B, TIRAP, TRIM65, NRARP, ITPK1, PCSK7, SMARCC2, HIPK3, SFN, MIR718, LGI1, SRGAP1, SAT1, CBLN1, RPL32, ASF1A, GCC1, PLEC,
QTRT2, RPP21, ADAR, M6PR, TRAPPC3L, ENTPD6, PCDHGB6, ARID2, NDUFS2, KCNQ3, MLLT1, FBXO34, SCPEP1, NPC1, GDPD1, GADD45A, RAB24, NSG2, MC1R, RUVBL2, PCDHGB5, RILP, RALGDS, CDC42EP2, MRM2,
NLRX1, MC3R, HES2, TM7SF2, JAG2, PRSS57, NABP2, ARSB, GIGYF1, ARF6, STX3, FBXL9P, NSFL1C, IRAK2, USP50, TMEM106C, DHX34, INSYN2B, NRXN2, NTRK1, CHST11, RGS20, TERT, DET1, RNF207,
CDK20, DSEL, ATP2C2, SORL1, TIGD2, SNORA61, ASAP2, FAM199X, MAPT, CASP2, DHRS13, SLC37A2, SDC1, CYB561, BRPF3, RNF150, PAIP2, DHX16, CNPY1, OSBPL7, TBC1D21, PRKN, CENPB, SYNJ2, CNTRL,
MSH3, PCDHGA1, TAF15, MDM2, PDLIM7, RDH11, PRND, FXN, KIFC1, AGFG1, VIPR1, MAP3K5, MED23, THAP11, MRPL11, RHOC, USP9X, DIP2B, GNPDA1, ZDHHC18, ELOVL2, HS6ST2, NRTN, RPL27, CTSO,
CCDC177, DYNLL1, ZFP64, NRP1, SNX19, OLFM3, LGI4, TCHP, ADNP, KANSL1, ADAMTSL5, AGO1, PLCB1, RPRM, CRHR1, CAB39, CTSA, APMAP, APP, TSLIG3B, PPM1F, PCDHGA12, NECTIN1, CPLANE2, ADCK5,
TNNT3, DAZL, TNFRSF11B, SNORA44, PTPN7, TMEM220, NAA50, BOLA3, UBE2T, PGAM5, ZNRF1, WWOX, LRWD1, CD300LG, RCC1, ACOT9, PMM1, ENDOV, PDZD9, SERPINB9, SPAG1, GPR135, FRG1, TSPAN18, ZFP2,
ZNG1A, APOO, AIPL1, NAE1, TMEM65, RPS29, MACROH2A2, HOOK3, PSIP1, DTWD2, LIMD1, B3GALT6, ACTB, MFHAS1, POC1A, TIMM21, PARP16, RAB27A, MIR3960, COX19, RAB2B, PSMD11, UQCC5, GCLM, RINT1,
ISG20L2, MRM1, YLPM1, RPP30, NEDD4L, MAP2K7, BCL2L1, ST8SIA1, BAMBI, TTC5, PIK3R5, NOP14, TSEN54, FAM171A1, EEF1E1, PISD, SEC31B, FAM161A, COX14, SNRPD1, EDN1, CBLC, AFAP1L2, ARHGAP39, C1QBP,
VTA1, CPNE8, DPP8, CORO1C, MAN2C1, RIN1, CCR10, BCAP31, CILK1, RAB12, RNF215, WDR37, EID2B, TPRKB, PFKL, USP47, SF3B2, NME6, TMEM170A, WNT7A, RBM43, FBXO32, MAPK3, LHFPL6, FHOD3,
PRMT3, ZBTB33, TREX1, PCBD2, AJUBA, BYSL, TOR1AIP1, CDH24
